Transcription factor: DMBX1 (diencephalon/mesencephalon homeobox 1)
Species: Homo sapiens
Database: ChEA3 tissue library, upper GI
Content: genes co-expressed with the factor in samples of this tissue

Co-expressed genes (300):
RP4-581O6.1 RP11-511H9.3 RP5-890O15.3 MTND2P8 AC010646.3 RAB38 BRMS1L CTD-2287O16.1 RP1-199J3.5 AC093698.1 AC093106.4 HACD1 SNURF DTL FAM197Y9 RP11-302F12.1 RAC2 MCM5 DDHD2 PREB UBE2J2 ZNF831 RP11-529H20.3 HOXB8 WDR93
RECQL4 CTC-425K20.1 HMG20B POC1A CTC-454I21.3 MUTYH ZNF728 AC009362.2 MTND6P22 SNX31 ARHGAP22 AC079250.1 GFRAL RP11-529A4.7 THAP2 WNT11 FYTTD1 MRPS31P4 TOPBP1 PA2G4 NUP42 TIPIN CLSPN GOT1 SF3B4
SNX6 ANKLE1 NUSAP1 ATP6V0C PKNOX2 SORD CBX1 RPL17P41 BBS10 NOC4L RP1-228H13.1 KIF11 SLC36A2 GNE NEK2 WDR41 MTMR1 RP11-551L14.4 DDX53 OCEL1 STN1 HSPB1P1 MTATP8P2 SCML2 SP2
LAMP1 ATP5F1EP2 RP11-1099M24.7 CTRL ZNG1F HSD17B1 CERKL GINS1 RPL34P31 SAP30 E2F7 TRMT6 HES4 HES2 AC005480.1 WDCP RACGAP1 ZNF213 LIG1 RP11-463O9.1 LRRCC1 PAK4 FASTK FOXD4L5 ZBTB17
GALNT5 BCAT1 UBALD1 MYBL2 CEP63 TMEM219 CSTF1 LARGE2 FMO4 ANGPTL1 NEIL3 CYP2B6 CCT4 MCM10 SGO1 CADM4 SNX5 RTF1 RCAN2 EFTUD2 SEC14L5 LRRC37BP1 MYPN HAS2 AC005176.2
TRIML2 AC136616.1 YAE1 THOC7 SUZ12 TLE1P1 ZNF483 EIF2S3B PSPH CHRAC1 ECM2 RSPO3 FBXL15 ADGRL4 RP11-200A13.2 SSX5 MSH6 STMN3 SLC7A6 KIAA0825 SFMBT2 DBF4 AURKB PSMA2P3 EMILIN1
SPDYE12 MAS1 H2BC27P SNRPCP8 ALYREF IFI16 NMD3P1 HROB DHX9 AFG2A RP11-317G22.2 DUTP8 SLC27A5 BACH1 SNRPA TATDN2 NUP50 NUDT2 PSMB2 RP11-266I3.1 RRM2 EIF4EBP1 CTD-2311M21.2 MED27 CTD-3035D6.1
PIF1 TK1 IMPDH1 MRPS17P1 DHDDS FOXM1 KIF18B ETNK2 STX16 INHBE SDHAF3 ZBED5 FGFBP3 NLRP12 BAAT RPL35AP35 L3MBTL2 TCOF1 CTD-2245F17.3 TIPRL PAQR6 TACC3 TRMU FXYD7 PRKACB
BRCA2 NRAS HDHD5 DDX50P1 FTSJ1 RHNO1 TPX2 INIP FUBP3 XCR1 SHARPIN AP000721.4 PBK CDKN3 LSM12P1 EXO1 PLAA WDR45B CHCHD2 BLOC1S1 SLC35D4 MTCO3P12 RP5-1198O20.5 MAP1LC3C AHCY
ZC3H12D TPI1 CDCA5 DDIT3 TNFRSF13B FMR1 RPL36AP51 CGGBP1 RASSF8 SLC41A1 ATAD2 ZNF253 SELENOF CCT6P2 STEAP1B CDCA2 ANXA13 RPS2P45 CD209 RALY CCDC51 PARP2 KNL1 PGAM1 CENPQ
DYNC2I2 GPC1 LMNB1 GTSE1 MCTS2 ANAPC10P1 KIF22 EPSTI1 GNB1 CENPK BIRC5 RPL10AP6 RHEB ZNF736P9Y PHOSPHO2 PPP2R5D UBL7 PCNA HOXD11 RP4-641G12.4 RP5-961K14.1 CCBE1 NEK2P4 RP11-404P21.8 MCM4
KRT9 ABHD17AP4 C1QL4 NCAPD2 MT-CO1 SLC9A3P2 HOXD12 NCAPH ZNF20 SPAG5 PABPC1P3 SSTR5 SLC25A5P5 PRXL2C TRIM72 CEP55 KDM1A EGFR XRCC6P2 EXOSC1 PLK1 PSPHP1 SEPSECS LINC02898 RAB7A
